netrin receptor activity involved in chemorepulsion (GO:0005043)
Mus musculus, miEAA, GO Annotations indirect mature

microRNAs (18):
- mmu-miR-144-3p
- mmu-miR-466f-3p
- mmu-miR-425-5p
- mmu-miR-467g
- mmu-miR-30e-5p
- mmu-miR-466i-3p
- mmu-miR-466d-3p
- mmu-miR-466n-3p
- mmu-miR-329-3p
- mmu-miR-466a-3p
- mmu-miR-297b-3p
- mmu-miR-362-3p
- mmu-miR-466o-3p
- mmu-miR-466e-3p
- mmu-miR-320-3p
- mmu-miR-466m-3p
- mmu-miR-9-5p
- mmu-miR-669m-3p
